# Fetal Inflammatory Response Syndrome

Organism: Rattus norvegicus
Source: Rat Genome Database disease ontology annotations
Evidence codes: ISO sequence orthology

A condition characterized by systemic inflammation and an elevation of fetal plasma interleukin-6. (PMID:17762416)

Genes annotated directly (1):
- Il6 (interleukin 6): ISO PMID:24832219

Identifier: DOID:9004983
Synonyms: chorioamnionitis-induced fetal inflammatory response syndrome; chorioamnionitis-induced FIRS; fetal sepsis-induced fetal inflammatory response syndrome; FIRS; FIRS fetal inflammatory response syndrome; lipopolysaccharide-induced fetal inflammatory response syndrome
Parent terms: is a syndrome; is a Systemic Inflammatory Response Syndrome; is a Fetal Diseases
